Organism: Homo sapiens
Source: Probes & Drugs

Targets (5):
- S1PR4 (sphingosine-1-phosphate receptor 4): cellular pActivity 5.1
- S1PR3 (sphingosine-1-phosphate receptor 3): cellular pActivity 5.05
- S1PR1 (sphingosine-1-phosphate receptor 1): agonist; biochemical pActivity 9.57; cellular pActivity 9.72
- S1PR5 (sphingosine-1-phosphate receptor 5): agonist; biochemical pActivity 8.23; cellular pActivity 7.35
- S1PR2 (sphingosine-1-phosphate receptor 2): cellular pActivity 5.11

Compound: RP101075
